microRNA set: RIG-I-like receptor signaling pathway
Species: Homo sapiens
Database: miEAA, KEGG mature

microRNAs (924):
hsa-miR-1273h-5p, hsa-miR-659-5p, hsa-miR-4510, hsa-miR-4714-5p, hsa-miR-4789-5p, hsa-miR-146b-5p, hsa-miR-181a-2-3p, hsa-miR-4719, hsa-miR-6842-3p, hsa-miR-4524b-3p, hsa-miR-6845-3p, hsa-miR-1247-3p, hsa-miR-337-3p, hsa-miR-6735-3p, hsa-miR-548ae-3p, hsa-miR-2467-5p, hsa-miR-202-3p, hsa-miR-185-5p, hsa-miR-3162-5p, hsa-miR-3926, hsa-miR-4731-3p, hsa-miR-6505-5p, hsa-miR-4262, hsa-miR-4662b, hsa-miR-6730-5p,
hsa-miR-3145-5p, hsa-miR-4708-5p, hsa-miR-8485, hsa-miR-3650, hsa-miR-8055, hsa-miR-204-5p, hsa-miR-592, hsa-miR-3115, hsa-miR-1257, hsa-miR-4697-3p, hsa-miR-423-3p, hsa-miR-557, hsa-miR-5682, hsa-miR-103a-2-5p, hsa-miR-3135b, hsa-miR-331-3p, hsa-miR-5787, hsa-miR-26a-5p, hsa-miR-488-5p, hsa-miR-377-5p, hsa-miR-30d-5p, hsa-miR-6722-3p, hsa-miR-3679-3p, hsa-miR-4773, hsa-miR-6890-3p,
hsa-miR-216b-3p, hsa-miR-1539, hsa-miR-202-5p, hsa-miR-342-3p, hsa-miR-455-5p, hsa-miR-6739-5p, hsa-miR-449c-5p, hsa-miR-6758-5p, hsa-miR-98-5p, hsa-miR-6782-5p, hsa-miR-29a-3p, hsa-miR-139-5p, hsa-miR-4665-5p, hsa-miR-3120-3p, hsa-miR-182-5p, hsa-miR-410-3p, hsa-miR-6777-3p, hsa-miR-196a-5p, hsa-miR-6848-5p, hsa-miR-497-3p, hsa-miR-6795-5p, hsa-miR-1306-5p, hsa-miR-339-3p, hsa-miR-5693, hsa-miR-6499-3p,
hsa-miR-5688, hsa-miR-4639-3p, hsa-miR-6757-3p, hsa-miR-190a-3p, hsa-let-7e-5p, hsa-miR-4423-5p, hsa-miR-5002-5p, hsa-miR-708-5p, hsa-miR-27a-3p, hsa-miR-200a-3p, hsa-miR-491-5p, hsa-miR-7856-5p, hsa-miR-8060, hsa-miR-629-3p, hsa-miR-4505, hsa-miR-548aj-3p, hsa-miR-6805-5p, hsa-miR-5579-3p, hsa-miR-4478, hsa-miR-4680-5p, hsa-miR-508-3p, hsa-miR-5692a, hsa-miR-6781-3p, hsa-miR-4496, hsa-miR-665,
hsa-miR-6745, hsa-miR-205-5p, hsa-miR-1305, hsa-miR-4524a-3p, hsa-miR-8083, hsa-miR-655-3p, hsa-miR-508-5p, hsa-miR-92a-3p, hsa-miR-3175, hsa-miR-583, hsa-miR-1-3p, hsa-miR-4287, hsa-miR-500a-5p, hsa-miR-5187-3p, hsa-miR-891b, hsa-miR-1304-3p, hsa-miR-4539, hsa-miR-6859-5p, hsa-miR-375-3p, hsa-miR-431-5p, hsa-miR-4690-3p, hsa-miR-7162-5p, hsa-miR-4705, hsa-miR-6797-5p, hsa-miR-1295b-3p,
hsa-miR-4694-5p, hsa-miR-153-5p, hsa-miR-5000-5p, hsa-miR-150-5p, hsa-miR-6127, hsa-miR-519b-3p, hsa-miR-486-3p, hsa-miR-4999-3p, hsa-miR-3942-5p, hsa-miR-655-5p, hsa-miR-301b-3p, hsa-miR-6081, hsa-miR-3664-5p, hsa-miR-4724-5p, hsa-miR-6763-5p, hsa-miR-1185-2-3p, hsa-miR-654-5p, hsa-miR-186-5p, hsa-miR-6825-5p, hsa-miR-146a-5p, hsa-miR-3191-3p, hsa-miR-17-3p, hsa-miR-877-5p, hsa-miR-3674, hsa-miR-5011-5p,
hsa-miR-548at-5p, hsa-miR-8056, hsa-miR-4786-5p, hsa-miR-646, hsa-miR-578, hsa-miR-100-3p, hsa-miR-518a-5p, hsa-miR-485-5p, hsa-miR-526b-3p, hsa-miR-130a-3p, hsa-miR-4772-3p, hsa-miR-3614-5p, hsa-miR-873-5p, hsa-miR-3187-3p, hsa-miR-4635, hsa-miR-767-5p, hsa-miR-6088, hsa-miR-199a-5p, hsa-miR-338-3p, hsa-miR-8085, hsa-miR-548f-3p, hsa-miR-25-3p, hsa-miR-548ao-3p, hsa-miR-3174, hsa-miR-605-5p,
hsa-miR-548ac, hsa-miR-519d-3p, hsa-miR-6513-3p, hsa-miR-3671, hsa-miR-6831-5p, hsa-miR-6798-5p, hsa-miR-34b-5p, hsa-miR-892b, hsa-miR-6867-3p, hsa-miR-548c-3p, hsa-miR-141-3p, hsa-miR-6785-5p, hsa-miR-922, hsa-miR-4735-3p, hsa-miR-135b-5p, hsa-miR-6814-5p, hsa-miR-4426, hsa-miR-549a-3p, hsa-miR-17-5p, hsa-miR-6820-3p, hsa-miR-5685, hsa-miR-7154-3p, hsa-miR-3191-5p, hsa-miR-505-3p, hsa-miR-513a-3p,
hsa-miR-4794, hsa-miR-1224-5p, hsa-miR-7113-3p, hsa-miR-6741-3p, hsa-miR-4664-5p, hsa-miR-3151-5p, hsa-miR-548s, hsa-miR-6873-3p, hsa-miR-28-3p, hsa-miR-1251-3p, hsa-miR-4260, hsa-miR-6865-3p, hsa-miR-643, hsa-miR-214-3p, hsa-miR-3929, hsa-miR-125a-3p, hsa-miR-543, hsa-miR-579-3p, hsa-miR-192-5p, hsa-miR-516a-3p, hsa-miR-1249-5p, hsa-miR-520a-5p, hsa-miR-6129, hsa-miR-4802-5p, hsa-miR-939-3p,
hsa-miR-3685, hsa-miR-1307-3p, hsa-miR-1910-3p, hsa-miR-591, hsa-miR-199b-5p, hsa-miR-301b-5p, hsa-miR-3689b-3p, hsa-miR-4731-5p, hsa-miR-199a-3p, hsa-miR-6132, hsa-miR-301a-5p, hsa-miR-106a-3p, hsa-miR-1297, hsa-miR-24-3p, hsa-miR-3154, hsa-miR-759, hsa-miR-548h-3p, hsa-miR-5186, hsa-miR-5008-5p, hsa-miR-7154-5p, hsa-miR-1272, hsa-miR-6769b-5p, hsa-miR-548x-3p, hsa-miR-527, hsa-miR-4781-5p,
hsa-miR-5591-5p, hsa-miR-3164, hsa-miR-561-5p, hsa-miR-363-5p, hsa-miR-4537, hsa-miR-4644, hsa-miR-3934-5p, hsa-miR-6878-5p, hsa-miR-200b-5p, hsa-miR-3142, hsa-miR-4272, hsa-miR-128-3p, hsa-miR-519a-3p, hsa-miR-2113, hsa-miR-126-3p, hsa-miR-641, hsa-miR-4436a, hsa-miR-138-2-3p, hsa-miR-3606-3p, hsa-miR-8057, hsa-miR-6771-5p, hsa-miR-650, hsa-miR-371b-5p, hsa-miR-939-5p, hsa-miR-6883-5p,
hsa-miR-4441, hsa-miR-3162-3p, hsa-miR-877-3p, hsa-miR-6802-3p, hsa-miR-320a-3p, hsa-miR-374b-3p, hsa-miR-1205, hsa-miR-103b, hsa-miR-7847-3p, hsa-miR-4288, hsa-miR-130b-3p, hsa-miR-92b-3p, hsa-miR-599, hsa-miR-4739, hsa-miR-548d-3p, hsa-miR-188-3p, hsa-miR-6759-3p, hsa-miR-4451, hsa-miR-3064-3p, hsa-miR-4710, hsa-miR-483-5p, hsa-miR-30c-5p, hsa-miR-4790-5p, hsa-miR-130b-5p, hsa-miR-6760-3p,
hsa-miR-6776-3p, hsa-miR-30a-5p, hsa-miR-6792-5p, hsa-miR-6788-5p, hsa-miR-765, hsa-miR-1183, hsa-miR-6508-5p, hsa-miR-664a-3p, hsa-miR-125b-5p, hsa-miR-6773-3p, hsa-miR-4717-5p, hsa-miR-6846-5p, hsa-miR-96-5p, hsa-miR-203a-3p, hsa-miR-1250-3p, hsa-miR-4774-3p, hsa-miR-548aq-3p, hsa-miR-1260b, hsa-miR-140-3p, hsa-miR-661, hsa-miR-380-3p, hsa-miR-433-5p, hsa-miR-6831-3p, hsa-miR-19a-3p, hsa-miR-616-5p,
hsa-miR-6720-5p, hsa-miR-548aw, hsa-miR-323a-3p, hsa-miR-6812-3p, hsa-miR-4306, hsa-miR-4684-3p, hsa-miR-3915, hsa-miR-4685-3p, hsa-miR-1285-3p, hsa-miR-3682-5p, hsa-miR-7159-5p, hsa-miR-6077, hsa-miR-505-5p, hsa-miR-6869-5p, hsa-miR-329-3p, hsa-miR-3689d, hsa-miR-6875-3p, hsa-miR-4684-5p, hsa-miR-3620-3p, hsa-miR-3940-3p, hsa-miR-4768-3p, hsa-miR-4659a-3p, hsa-miR-4756-5p, hsa-miR-664b-3p, hsa-miR-7844-5p,
hsa-miR-889-5p, hsa-miR-6504-3p, hsa-miR-4768-5p, hsa-miR-193b-5p, hsa-miR-1324, hsa-miR-215-5p, hsa-miR-3134, hsa-miR-196a-3p, hsa-miR-516b-3p, hsa-miR-875-3p, hsa-miR-339-5p, hsa-miR-198, hsa-miR-4762-5p, hsa-miR-548ar-3p, hsa-miR-3150a-3p, hsa-miR-6507-5p, hsa-miR-3137, hsa-miR-1261, hsa-miR-5704, hsa-miR-302a-3p, hsa-miR-6867-5p, hsa-miR-429, hsa-miR-215-3p, hsa-let-7c-3p, hsa-miR-6886-3p,
hsa-miR-607, hsa-miR-2467-3p, hsa-miR-6840-3p, hsa-miR-5697, hsa-miR-9-5p, hsa-miR-3927-3p, hsa-miR-143-3p, hsa-miR-3679-5p, hsa-miR-4524b-5p, hsa-miR-6760-5p, hsa-miR-208b-5p, hsa-miR-4651, hsa-miR-5582-5p, hsa-miR-3133, hsa-miR-744-5p, hsa-miR-1284, hsa-miR-5580-3p, hsa-miR-21-5p, hsa-miR-6080, hsa-miR-6836-3p, hsa-miR-887-3p, hsa-miR-4300, hsa-miR-181a-5p, hsa-miR-362-5p, hsa-miR-6851-3p,
hsa-miR-7515, hsa-miR-122-5p, hsa-miR-452-5p, hsa-miR-885-3p, hsa-miR-519c-3p, hsa-miR-6858-3p, hsa-miR-6742-5p, hsa-miR-892c-3p, hsa-miR-1252-3p, hsa-miR-26b-5p, hsa-miR-451a, hsa-miR-4677-3p, hsa-miR-3666, hsa-miR-4723-5p, hsa-miR-766-3p, hsa-miR-5589-5p, hsa-miR-296-5p, hsa-miR-4755-3p, hsa-miR-891a-3p, hsa-miR-18a-5p, hsa-miR-4733-5p, hsa-miR-3658, hsa-miR-6856-5p, hsa-miR-6892-3p, hsa-miR-513c-3p,
hsa-miR-124-3p, hsa-miR-3921, hsa-miR-548e-3p, hsa-miR-302d-3p, hsa-miR-4455, hsa-miR-4759, hsa-miR-4495, hsa-miR-4795-3p, hsa-miR-4524a-5p, hsa-miR-4522, hsa-miR-30b-5p, hsa-miR-1289, hsa-miR-6165, hsa-miR-187-3p, hsa-miR-302b-3p, hsa-miR-1233-3p, hsa-miR-3158-5p, hsa-miR-3117-3p, hsa-miR-548am-3p, hsa-miR-373-5p, hsa-miR-4254, hsa-miR-6133, hsa-miR-4325, hsa-miR-4458, hsa-miR-3617-5p,
hsa-miR-6870-5p, hsa-miR-34a-5p, hsa-miR-6849-3p, hsa-miR-1468-3p, hsa-miR-4761-5p, hsa-miR-149-3p, hsa-miR-381-3p, hsa-miR-33b-5p, hsa-miR-200b-3p, hsa-miR-4302, hsa-miR-15b-5p, hsa-miR-1275, hsa-miR-1231, hsa-miR-223-3p, hsa-miR-548f-5p, hsa-let-7d-5p, hsa-miR-6851-5p, hsa-miR-548e-5p, hsa-miR-4766-5p, hsa-miR-885-5p, hsa-miR-6511a-3p, hsa-miR-4279, hsa-miR-9-3p, hsa-miR-6083, hsa-miR-6765-5p,
hsa-miR-30e-5p, hsa-miR-374c-5p, hsa-miR-23b-3p, hsa-miR-450a-2-3p, hsa-miR-6819-5p, hsa-miR-33a-5p, hsa-miR-200c-5p, hsa-miR-548n, hsa-miR-4252, hsa-miR-590-3p, hsa-miR-6765-3p, hsa-miR-574-3p, hsa-miR-4286, hsa-miR-762, hsa-miR-4662a-5p, hsa-miR-433-3p, hsa-miR-373-3p, hsa-miR-3150b-3p, hsa-miR-4533, hsa-miR-3198, hsa-miR-197-3p, hsa-miR-30c-1-3p, hsa-miR-575, hsa-miR-4519, hsa-miR-6721-5p,
hsa-miR-6855-5p, hsa-miR-328-3p, hsa-miR-6860, hsa-miR-1255a, hsa-miR-548bb-3p, hsa-miR-6833-3p, hsa-miR-6870-3p, hsa-miR-5571-5p, hsa-miR-574-5p, hsa-miR-1253, hsa-miR-940, hsa-miR-1178-5p, hsa-miR-582-5p, hsa-miR-4512, hsa-miR-6128, hsa-miR-361-3p, hsa-miR-5585-3p, hsa-miR-5189-5p, hsa-miR-454-3p, hsa-miR-4469, hsa-miR-371a-5p, hsa-miR-19b-3p, hsa-miR-612, hsa-miR-30b-3p, hsa-miR-6780a-5p,
hsa-miR-181c-5p, hsa-miR-10b-5p, hsa-miR-503-3p, hsa-miR-4785, hsa-miR-507, hsa-miR-6744-3p, hsa-let-7a-5p, hsa-miR-888-5p, hsa-miR-4257, hsa-miR-1321, hsa-miR-4440, hsa-miR-20b-5p, hsa-let-7i-5p, hsa-miR-4284, hsa-miR-384, hsa-miR-92a-2-5p, hsa-miR-6808-5p, hsa-miR-1976, hsa-miR-6502-3p, hsa-miR-4468, hsa-miR-6871-5p, hsa-miR-1278, hsa-miR-6893-5p, hsa-miR-5584-5p, hsa-miR-5571-3p,
hsa-miR-3152-5p, hsa-miR-6873-5p, hsa-miR-3140-5p, hsa-miR-5589-3p, hsa-miR-4659b-3p, hsa-miR-7160-5p, hsa-miR-6832-5p, hsa-miR-4434, hsa-miR-3156-3p, hsa-miR-1236-3p, hsa-miR-624-3p, hsa-miR-1226-3p, hsa-miR-3169, hsa-miR-4482-3p, hsa-miR-5088-3p, hsa-miR-6812-5p, hsa-miR-548l, hsa-miR-4270, hsa-miR-6754-5p, hsa-miR-6746-5p, hsa-miR-5197-3p, hsa-miR-107, hsa-miR-4304, hsa-miR-6501-5p, hsa-miR-4516,
hsa-miR-4653-5p, hsa-miR-4525, hsa-miR-4712-3p, hsa-miR-499a-5p, hsa-miR-27b-3p, hsa-miR-1185-1-3p, hsa-miR-3170, hsa-miR-597-5p, hsa-miR-503-5p, hsa-miR-1343-5p, hsa-miR-1286, hsa-miR-541-3p, hsa-miR-125a-5p, hsa-miR-4707-3p, hsa-miR-200c-3p, hsa-miR-4751, hsa-miR-662, hsa-miR-588, hsa-miR-4735-5p, hsa-miR-3163, hsa-miR-6130, hsa-miR-6880-5p, hsa-miR-5585-5p, hsa-miR-205-3p, hsa-miR-186-3p,
hsa-miR-3672, hsa-miR-424-5p, hsa-miR-6836-5p, hsa-miR-4676-5p, hsa-miR-5680, hsa-miR-548a-3p, hsa-miR-151a-3p, hsa-miR-891a-5p, hsa-miR-30c-2-3p, hsa-miR-224-3p, hsa-miR-4770, hsa-miR-4704-3p, hsa-miR-6884-5p, hsa-miR-95-5p, hsa-miR-642b-5p, hsa-miR-5580-5p, hsa-miR-19b-2-5p, hsa-miR-651-5p, hsa-miR-4280, hsa-miR-103a-3p, hsa-miR-4680-3p, hsa-miR-129-5p, hsa-miR-148a-3p, hsa-miR-6888-3p, hsa-miR-548au-3p,
hsa-miR-6086, hsa-miR-4775, hsa-miR-3153, hsa-miR-484, hsa-miR-4796-3p, hsa-miR-642a-5p, hsa-miR-3622b-3p, hsa-miR-4797-5p, hsa-miR-181d-5p, hsa-miR-8082, hsa-miR-6807-5p, hsa-miR-4693-3p, hsa-miR-3613-3p, hsa-miR-4698, hsa-miR-18b-5p, hsa-miR-3652, hsa-miR-873-3p, hsa-miR-4447, hsa-let-7f-5p, hsa-miR-7703, hsa-miR-4465, hsa-miR-580-5p, hsa-miR-34b-3p, hsa-miR-548ah-3p, hsa-miR-548z,
hsa-miR-138-5p, hsa-miR-3914, hsa-let-7b-5p, hsa-miR-219b-3p, hsa-miR-3663-3p, hsa-miR-4656, hsa-miR-4309, hsa-miR-4801, hsa-miR-3202, hsa-miR-4757-5p, hsa-miR-3612, hsa-miR-520b-3p, hsa-miR-7107-5p, hsa-miR-1255b-5p, hsa-miR-2682-5p, hsa-miR-3605-5p, hsa-miR-6779-5p, hsa-miR-219a-2-3p, hsa-miR-1182, hsa-miR-1184, hsa-miR-495-3p, hsa-miR-5010-3p, hsa-miR-942-5p, hsa-miR-1303, hsa-miR-4530,
hsa-miR-2392, hsa-miR-302c-3p, hsa-miR-3941, hsa-miR-6866-5p, hsa-miR-7110-3p, hsa-miR-432-5p, hsa-miR-4756-3p, hsa-miR-6864-3p, hsa-miR-6883-3p, hsa-miR-193a-5p, hsa-miR-658, hsa-miR-4443, hsa-miR-6737-5p, hsa-miR-3187-5p, hsa-miR-135a-5p, hsa-miR-15a-3p, hsa-miR-5090, hsa-miR-4703-3p, hsa-miR-1294, hsa-miR-3609, hsa-miR-6778-3p, hsa-miR-4728-5p, hsa-miR-450b-5p, hsa-miR-335-3p, hsa-miR-5703,
hsa-miR-6887-5p, hsa-miR-548x-5p, hsa-miR-3919, hsa-miR-520g-3p, hsa-miR-499b-3p, hsa-miR-208a-5p, hsa-miR-363-3p, hsa-miR-6769a-5p, hsa-miR-548j-3p, hsa-miR-3161, hsa-miR-668-3p, hsa-miR-335-5p, hsa-miR-15a-5p, hsa-miR-608, hsa-miR-3916, hsa-miR-1277-5p, hsa-miR-6838-5p, hsa-miR-4649-3p, hsa-miR-4647, hsa-miR-3622a-3p, hsa-miR-4472, hsa-miR-6871-3p, hsa-miR-1909-3p, hsa-miR-379-3p, hsa-miR-6501-3p,
hsa-miR-548ah-5p, hsa-miR-193b-3p, hsa-miR-4295, hsa-miR-764, hsa-miR-1226-5p, hsa-miR-6766-5p, hsa-miR-101-3p, hsa-miR-1185-5p, hsa-miR-4703-5p, hsa-miR-4528, hsa-miR-2054, hsa-miR-4427, hsa-miR-4722-5p, hsa-miR-550a-3p, hsa-miR-148a-5p, hsa-miR-4315, hsa-miR-3125, hsa-miR-664b-5p, hsa-miR-8063, hsa-miR-1304-5p, hsa-miR-1245b-5p, hsa-miR-3690, hsa-miR-7977, hsa-miR-5187-5p, hsa-miR-6858-5p,
hsa-miR-4320, hsa-miR-520h, hsa-miR-500b-5p, hsa-miR-3680-3p, hsa-miR-191-3p, hsa-miR-4500, hsa-miR-3667-3p, hsa-miR-526b-5p, hsa-miR-1234-3p, hsa-miR-6500-3p, hsa-miR-632, hsa-miR-25-5p, hsa-miR-29c-3p, hsa-miR-7855-5p, hsa-miR-3178, hsa-miR-208a-3p, hsa-miR-126-5p, hsa-miR-4483, hsa-miR-218-5p, hsa-miR-5696, hsa-miR-5196-3p, hsa-miR-211-3p, hsa-miR-550b-2-5p, hsa-miR-633, hsa-miR-3120-5p,
hsa-miR-3152-3p, hsa-miR-362-3p, hsa-miR-6516-5p, hsa-miR-4695-5p, hsa-miR-7975, hsa-miR-4715-3p, hsa-miR-1200, hsa-miR-146a-3p, hsa-miR-1267, hsa-miR-7111-5p, hsa-miR-8077, hsa-miR-3190-5p, hsa-miR-3691-5p, hsa-miR-4430, hsa-miR-10a-5p, hsa-miR-4689, hsa-miR-4793-5p, hsa-miR-19b-1-5p, hsa-miR-376b-3p, hsa-miR-603, hsa-miR-8066, hsa-miR-548aj-5p, hsa-miR-3614-3p, hsa-miR-4301, hsa-miR-376a-3p,
hsa-miR-6756-5p, hsa-miR-6134, hsa-miR-4531, hsa-miR-208b-3p, hsa-miR-625-5p, hsa-miR-548av-3p, hsa-miR-8067, hsa-miR-496, hsa-miR-193a-3p, hsa-miR-500a-3p, hsa-miR-6799-5p, hsa-miR-23a-3p, hsa-miR-4534, hsa-miR-449b-3p, hsa-miR-99a-5p, hsa-miR-342-5p, hsa-miR-2355-3p, hsa-miR-367-3p, hsa-miR-1227-3p, hsa-let-7g-5p, hsa-miR-6817-3p, hsa-miR-4424, hsa-miR-497-5p, hsa-miR-874-3p, hsa-miR-502-5p,
hsa-miR-875-5p, hsa-miR-16-5p, hsa-miR-4676-3p, hsa-miR-19a-5p, hsa-miR-6514-5p, hsa-miR-744-3p, hsa-miR-3160-3p, hsa-miR-585-5p, hsa-miR-6770-5p, hsa-miR-140-5p, hsa-miR-6894-5p, hsa-miR-548p, hsa-miR-6731-5p, hsa-miR-4762-3p, hsa-miR-548g-5p, hsa-miR-1225-3p, hsa-miR-324-5p, hsa-miR-1178-3p, hsa-miR-5582-3p, hsa-miR-4282, hsa-miR-20a-5p, hsa-miR-596, hsa-miR-367-5p, hsa-miR-2276-5p, hsa-miR-106b-5p,
hsa-miR-3662, hsa-let-7c-5p, hsa-miR-195-5p, hsa-miR-5093, hsa-miR-329-5p, hsa-miR-29b-3p, hsa-miR-155-5p, hsa-miR-3065-5p, hsa-miR-302a-5p, hsa-miR-145-5p, hsa-miR-6783-5p, hsa-miR-7-5p, hsa-miR-32-5p, hsa-miR-509-3p, hsa-miR-3646, hsa-miR-5000-3p, hsa-miR-6733-5p, hsa-miR-6512-3p, hsa-miR-30e-3p, hsa-miR-4294, hsa-miR-802, hsa-miR-378a-5p, hsa-miR-653-3p, hsa-miR-299-5p, hsa-miR-5698,
hsa-miR-664a-5p, hsa-miR-6747-5p, hsa-miR-4316, hsa-miR-4709-3p, hsa-miR-5572, hsa-miR-4789-3p, hsa-miR-3689c, hsa-miR-6748-5p, hsa-miR-411-3p, hsa-miR-7159-3p, hsa-miR-545-3p, hsa-miR-5010-5p, hsa-miR-6511b-3p, hsa-miR-6511a-5p, hsa-miR-1293, hsa-miR-920, hsa-miR-221-3p, hsa-miR-1827, hsa-miR-4446-5p, hsa-miR-2115-5p, hsa-miR-548az-3p, hsa-miR-4700-5p, hsa-miR-93-5p, hsa-miR-513b-5p, hsa-let-7f-2-3p,
hsa-miR-181b-5p, hsa-miR-106a-5p, hsa-miR-1299, hsa-miR-6775-5p, hsa-miR-4435, hsa-miR-455-3p, hsa-miR-1228-3p, hsa-miR-421, hsa-miR-3689a-3p, hsa-miR-4480, hsa-miR-301a-3p, hsa-miR-32-3p, hsa-miR-6796-5p, hsa-miR-2682-3p, hsa-miR-1208, hsa-miR-6740-3p, hsa-miR-4454, hsa-miR-499a-3p, hsa-miR-4784, hsa-miR-7106-5p, hsa-miR-374a-5p, hsa-miR-521, hsa-miR-6726-5p, hsa-miR-338-5p
